Factor: ztf-7 (Zinc finger protein ztf-7)
Species: Caenorhabditis elegans
Database: GTRD 18.06
Method: at least one ChIP-seq meta-cluster of the factor in the promoter, -1000 to +100 bp from the transcription start site

Bound genes (1574):
M163.13, F02D10.12, ska-3, sdha-1, cpr-9, F49D11.t1, B0350.t1, hpr-9, F09G2.14, T10B9.12, rpb-11, iscu-1, cyp-33C7, C16H3.7, C54D2.14, Y48A6C.4, C10C6.8, K11H3.9, C34B7.1, T19C3.11, T04D3.10, cyc-2.1, F27C1.2, CD4.17, W02H5.2,
prpf-4, vps-4, 21ur-10941, C07H6.2, sre-23, npp-14, nhl-3, F46G11.19, dgat-2, snap-1, ZK563.t1, Y87G2A.1, cox-6B, enee-1, F52H2.t1, F32A6.12, Y73C8B.2, ccz-1, F02E9.3, rpsa-1, mev-1, ndua-8, T02E1.9, sir-2.2, C46C2.8,
cox-10, cup-14, 21ur-1019, C17C3.22, klp-13, F19H6.t1, F57F5.t1, 21ur-3774, W01D2.7, F01G12.t1, evl-14, scpl-3, pbs-2, hrg-7, supr-1, gpap-1, 21ur-8564, F47E1.t1, C15C6.3, set-26, ucr-2.2, C27C12.4, ZK899.t1, Y40C5A.17, linc-92,
21ur-12485, spcs-2, C51F7.3, impt-1, nhr-104, F56C3.t1, Y51H4A.t4, par-2, Y75B12B.12, rpl-35, mrps-35, F02D10.t2, sqv-3, smy-2, epg-6, Y38E10A.t1, Y7A9D.63, Y75B12B.11, R11.t2, F02E9.1, sls-2.5, 21ur-9115, ZC449.t1, T06D8.17, ipla-6,
smr-1, szy-20, cyn-3, K11E4.t2, hxk-2, lron-10, spig-18, R08F11.4, epg-9, ify-1, 21ur-13268, K11C4.6, hrg-9, cox-14, C42D8.t1, his-24, metl-1, rps-10, Y38E10A.24, F15B9.15, trap-2, F46B6.15, ZK795.2, F10E9.4, F56F3.11,
egg-5, sna-3, 21ur-13616, sac-2, Y47H9C.8, 21ur-1261, 21ur-2361, ZC412.12, uggt-1, Y39G8B.12, T13C5.6, 21ur-10890, tmbi-4, 21ur-3160, F15G9.t2, mppb-1, D2023.16, pde-12, 21ur-356, ZK829.13, tim-1, B0334.12, Y111B2A.34, dbt-1, C32D5.11,
vha-15, T07H6.t2, Y17G9B.5, mpz-5, mrpl-28, T25E4.3, Y73B6BL.t1, mtss-1, lev-9, 21ur-3147, C45G9.2, Y57G11C.3, arf-6, hmgs-1, F56C9.10, pifk-1A, 21ur-11090, R01H5.2, K02C4.8, sco-1, wshc-2, seip-1, C33G3.12, Y111B2A.12, wbp-4,
21ur-3824, zfp-1, pdhk-2, W02H5.11, Y50D4A.4, twf-2, ZK622.t1, nhr-90, C56C10.15, H01A20.2, F15G9.t1, WBGene00195249, F55G7.t2, F44A2.t1, C07H6.9, eelo-2, C17G10.14, 21ur-220, C07A9.9, spr-2, 21ur-7600, F41D9.t3, Y39G8B.1, cnnm-2, H37A05.6,
21ur-6749, Y75B8A.23, 21ur-8450, sma-2, sqd-1, C03B1.13, 21ur-7265, F36A2.9, vps-72, xbx-9, C27A2.10, linc-27, C06A12.17, lact-9, B0280.6, F54E7.10, F27D4.4, glo-4, clsp-1, C42D8.14, ZK285.2, drh-1, F57A10.2, F25B4.3, C04E7.t1,
Y25C1A.8, R04D3.t2, suco-1, F52H2.14, pus-1, ppm-1.A, C41C4.9, C34C12.2, 21ur-7810, Y51H4A.939, F55A11.10, dpy-27, ZK563.8, malt-1, C08F8.13, eel-1, elof-1, C37A2.t1, eef-2, F56G4.6, abtm-1, F48A11.4, W01D2.3, T06E8.6, C29F3.7,
C27F2.9, mfsd-13.1, 21ur-7402, F48C11.6, F56F3.t1, mir-354, hst-2, mir-1831, mir-4936, F52C9.t1, F01D5.14, mpdu-1, Y41D4A.6, cpn-3, F56A8.3, T06H11.t2, 21ur-5470, nhl-2, mif-3, Y39G10AR.26, ZK20.8, haps-1, spe-48, tag-124, lipl-4,
spin-4, M163.12, ZK643.9, chmp-7, F59C6.18, T28B8.1, 21ur-206, fbxa-79, 21ur-12119, C15H11.16, Y97E10AR.1, cct-5, R04E5.14, C05G6.t1, K07C10.5, ZK1290.5, T25B6.t2, his-62, ufd-3, T23F1.t1, Y7A9D.t3, mak-2, bop-1, ssb-1, nxf-1,
F25B4.7, Y75B8A.31, F44E7.4, ZK899.10, ZK622.4, 21ur-12279, wrm-1, K11D9.10, linc-91, K02F3.2, K09C8.11, 21ur-3995, C34C12.8, Y9C9A.111, F10E9.5, T28B4.t1, 21ur-982, Y106G6H.16, irg-2, R04E5.t2, eif-2Bgamma, T04A8.8, Y7A9D.65, gbh-2, ndus-8,
nhr-56, nol-10, taf-8, fust-1, miga-1, rpl-14, mrps-16, ugt-62, Y51H7BR.9, Y40C5A.16, nhx-5, K11H12.8, Y59A8B.37, sec-3, fbxa-90, cox-5B, VF15C11L.1, C28G1.t1, C09E7.7, 21ur-9042, ppgn-1, F44E7.17, rps-27A, ajm-1, hat-1,
21ur-8627, W02H5.17, C28A5.9, F52C9.10, tmem-107, ced-5, slrp-1, ZK678.t2, phf-14, mrt-2, his-61, cest-8, lgg-2, set-4, dif-1, F27D4.7, R04A9.t1, kel-3, epc-1, ctsa-4.2, W09D6.10, 21ur-12759, ZC404.17, F38E11.10, Y41D4B.4,
cogc-2, C02B4.t1, C15C6.5, K02A4.13, C05D2.17, F21C10.10, nhr-49, rbg-3, rps-26, lin-53, C36E6.2, F33G12.t1, zwl-1, F26F2.7, daf-22, Y67D2.2, ngat-1, htz-1, W09D6.t1, C14F5.10, B0393.10, R04F11.2, agt-2, F38E9.8, serp-1.1,
let-70, C06A1.9, K07A1.19, C10F3.15, sls-2.8, ucr-1, 21ur-6465, F15B9.t1, mdf-2, sas-5, R193.2, spgt-1, H06I04.8, 21ur-15024, Y82E9BL.12, K11H3.t2, F14F7.6, Y53F4B.47, nhr-255, 21ur-10851, fbxa-190, F42F12.14, lin-46, cox-6C, K05C4.7,
C14F11.14, F44E7.5, C02F12.t1, F58E6.8, F54D8.7, T06H11.17, eif-3.I, R04D3.t3, F38E11.14, pbs-1, mig-5, C16H3.t1, 21ur-10433, K11H12.13, T07A9.12, frm-10, mbk-1, Y51H7BR.t1, Y11D7A.10, F16G10.6, lrk-1, C48C5.t2, sup-39, 21ur-3718, C28G1.2,
C18H7.16, kbp-4, lem-4, imb-3, M02B7.2, F32H5.1, mrpl-15, ubql-1, C33G3.t2, grld-1, sax-1, eef-1G, T26G10.1, F46H5.2, K02A4.9, Y7A9D.62, Y71H2AM.3, F28H6.7, 21ur-2764, B0361.13, eif-6, K11H12.12, swsn-3, atx-2, cert-1,
Y54G11A.17, atp-3, mdt-18, ndub-8, Y55F3AR.2, rsr-1, 21ur-8844, rpl-29, sec-61.B, K10H10.14, ddx-15, C17G1.11, ubq-2, 21ur-434, ain-1, W06B11.9, Y24D9A.10, cpf-2, T19D12.2, clec-57, iff-2, T21B4.18, F55A11.13, D2021.6, spk-1,
F21D5.7, timm-17B.1, C18E9.5, acox-1.1, B0207.6, Y37A1B.t1, dnj-13, F16B12.6, rbc-2, trpp-9, Y39B6A.43, prel-3, T10B5.3, fbxc-58, immt-1, rpt-2, ugt-12, F42D1.t1, spr-1, DL2.1, C14A11.9, tom-1, ZK20.9, C24G6.10, Y38E10A.22,
ntl-11, Y53C12B.1, rps-20, cox-5A, ced-9, Y17G7B.18, crh-1, hmg-1.2, C16H3.6, F01D5.12, R04E5.9, fbxl-2, slfl-5, C33A12.3, C16C8.24, F54D5.9, fbxc-19, F01G4.6, lpd-9, K01G5.10, rsl-24D1, sup-7, rsp-3, R13G10.5, W10G11.t2,
nas-10, D1007.22, nhr-142, T03F7.14, ZC47.8, dhhc-7, K08E7.11, fbxb-58, F29B9.11, F09F7.6, nucb-1, F17E5.2, W05B2.8, ZC412.5, kvs-3, knl-3, W08G11.6, C41C4.11, mans-3, 21ur-13979, Y24D9A.9, air-2, rme-4, 21ur-4616, zip-2,
cyc-1, ndx-6, cnt-1, T23F6.3, R12C12.13, 21ur-7892, 21ur-10649, rocf-1, rpl-15, vnut-1, srpa-68, zipt-7.1, rad-50, nhr-202, F28F8.t3, C53C7.t1, ZC455.t1, set-21, lig-4, F57B10.17, 21ur-7991, cap-2, C13B4.t1, rsp-1, ikke-1,
C04C11.8, efl-1, mics-1, cec-5, K07D4.2, 21ur-8859, his-68, Y50D4C.5, lin-9, F40F8.5, 21ur-1058, C15H11.11, Y58A7A.3, smu-1, daf-14, 21ur-8660, W03F8.4, nifk-1, rpl-36, F28H6.t1, cdc-6, hint-3, B0212.t1, sls-2.16, mdt-19,
mog-4, C49A9.10, CD4.14, pcca-1, dad-1, cct-6, Y71F9AM.7, C06A5.3, Y94H6A.5, atg-16.1, trap-3, T22A3.11, C53B7.8, pqn-39, C16A3.11, 21ur-9475, 21ur-5535, sup-35, C06B8.15, H43E16.1, chca-1, fbxa-82, C54E4.10, ZK678.t1, T25B6.10,
pkd-2, K01D12.18, lbp-3, C13B4.5, npp-25, piit-1, T06H11.18, nhr-47, fkb-6, ZK1290.22, pqn-71, tag-65, rpl-37A, egl-30, dcn-1, rps-3A, imb-1, cyn-10, T25E4.1, C02B8.6, R04F11.5, nhr-58, R166.2, E03H4.8, wip-1,
F59C12.t3, Y38E10A.33, F12F6.11, 21ur-13318, T10B10.t2, srh-16, cdc-48.1, ugt-49, C25A1.16, H35N09.4, ZK622.8, hrpu-2, M03C11.3, erh-1, F55H12.7, C09G1.2, F12F6.13, C35A5.6, T06C12.16, lgc-52, perm-3, F46G11.t1, F08H9.11, hrg-6, Y7A9D.66,
B0280.21, 21ur-13952, E02D9.1, ubr-4, rpl-3, R12C12.6, K08F11.7, vha-12, cyp-33C6, linc-108, 21ur-10927, rbm-7, lin-54, pifk-1B, F02D10.11, R04E5.13, W09G10.t2, pgph-3, K08D12.3, rfc-4, Y38F2AR.14, bath-36, R03E9.7, 21ur-7318, ctsa-4.1,
thoc-7, mrp-5, misc-1, mdt-6, melo-1, mir-53, ztf-7, ugt-21, Y73B6BL.29, ZK795.3, hrg-1, spas-1, F59A6.11, K02A4.t1, linc-78, cnk-1, atg-18, smg-2, F26F4.14, Y37A1B.334, F43E12.1, akap-17A, Y52B11A.3, jun-1, vha-8,
T23F1.8, Y23H5B.7, Y105C5B.19, mir-5595, 21ur-12998, 21ur-14704, C30C11.14, mrg-1, C37C3.16, ucr-2.1, R06C1.4, F54E7.11, nhr-238, vps-25, Y73B6BL.283, aqp-10, Y43F8C.22, K08E7.t1, pinn-1, sfxn-1.5, T06H11.t1, acin-1, T22A3.t1, K10H10.11, rpl-24,
W04D2.7, K02D7.8, T19H12.2, R186.3, npp-3, mekk-3, rpl-23, sls-2.4, Y46H3D.9, cdk-7, M57.t1, R10E11.10, C14B9.10, sucl-1, csb-1, W10G11.t1, K07A1.t1, F59C12.10, T07E3.4, C37H5.15, F38G1.t2, sec-15, E02H1.1, T26C11.t1, ndua-7,
ssup-72, ruvb-2, srd-35, W09D6.t2, nra-3, C09B7.2, cbp-1, F59C12.9, W04D2.14, 21ur-9015, C24H12.4, C07A9.14, srlf-36, B0523.6, ncx-6, adm-4, mrps-7, T06D8.13, Y39A1A.21, rpl-11.2, syx-5, Y43D4A.t2, K04F10.1, Y57E12AL.6, ttr-48,
21ur-2298, F57C2.5, Y105C5A.1272, mtcu-2, W03C9.9, eef-1A.2, cmtr-1, rpl-21, ifet-1, ZK994.7, cav-2, rpr-1, cua-1, R13A5.7, 21ur-3758, C17H12.2, nap-1, fbxa-37, T19B4.9, linc-143, F09G2.2, 21ur-8258, let-607, Y37E3.27, tag-340,
F59B1.8, din-1, nhr-32, eif-3.J, sor-3, 21ur-11194, rps-4, mrps-28, rheb-1, akt-2, M02F4.t2, mif-4, hex-3, tif-1A, nduf-9, C50B6.3, T24B8.7, F12F6.17, adbp-2, hsp-6, algn-5, Y82E9BR.t1, F42F12.t1, C08G9.9, mes-2,
H09I01.4, jmjd-4, cyn-7, pcaf-1, F36A2.3, ragc-1, gcy-33, rpl-27A, C02B4.3, nhr-291, 21ur-7009, mrpr-1, Y59E1B.5, F10D7.5, M163.19, nos-3, cbpl-1, Y105C5A.1268, pals-14, T23F1.9, col-185, cpr-8, LLC1.120, F08G2.5, rps-12,
C37H5.13, tba-2, 21ur-11359, D1007.20, nol-56, C36E8.11, ZK678.11, aqp-9, F08G2.13, glrx-10, mir-353, dld-1, F32A11.1, F43E12.6, W01G7.4, nol-58, K07E3.2, usp-14, cpt-2, flcn-1, uri-1, gex-4, ubc-3, Y74C9A.6, Y94H6A.3,
eelo-1, elmd-1, R01B10.7, trm-2A, C33A12.4, T08B2.13, Y53G8AM.8, F53H4.4, C16C8.t2, alh-9, B0432.10, 21ur-15409, hxk-3, csn-1, C40H5.13, ubxn-2, rpl-22, F57G12.6, C37H5.5, spat-1, rte-1, T23H4.t1, H35N09.t2, C24G6.12, rpl-18A,
oac-54, T04G9.6, H06A10.3, 21ur-944, F27C1.17, ZK899.9, T04D3.t3, 21ur-14027, CD4.18, mex-5, T21B4.t1, Y39A1A.t1, nhr-3, Y61A9LA.10, F55G7.6, W01D2.9, M01E5.t1, pdi-6, kgb-1, D1046.6, sec-16A.2, tin-9.1, F38B6.4, F54H12.9, F19B2.5,
dhs-8, nhr-132, R01H5.t1, F15G9.8, ugt-50, Y15E3A.8, K11H3.11, C29F7.t2, F35A5.8, hpr-17, F26E4.16, fbxb-85, R12E2.13, K08F11.6, pqn-42, F22A3.17, attf-2, rbd-1, dpy-22, gcy-35, F39B1.5, sec-24.1, usp-4, W09G10.t1, phm-2,
ecps-1, set-16, rpl-31, F22A3.11, tsp-21, DL2.2, pqn-27, spcs-3, C28A5.7, 21ur-13751, T06H11.20, eef-1A.1, Y57G11B.t1, F39B2.14, C11G10.t1, eif-3.C, K07C5.11, dhs-21, C52E4.14, icd-1, F25D1.11, rpl-38, H28G03.2, Y75B12B.16, 21ur-12952,
apb-1, C49G7.10, Y37E3.22, nduc-2, F56C3.7, Y24F12A.1, K12H4.5, 21ur-3653, ceh-38, 21ur-5229, spds-1, fbxa-34, C27A2.t1, F31F7.5, R07E5.16, npp-18, rps-15A, edc-4, Y73F8A.t1, C56C10.14, W09G10.t3, Y39A1A.22, sup-5, K10B3.5, sri-5,
mir-2214, K01A12.t2, hrg-4, linc-84, ppcd-1, atp-1, mir-253, nspc-17, C45G9.11, rps-19, chd-7, C49C8.2, F32D8.13, tftc-1, 21ur-8889, asb-2, F54C9.12, sls-2.2, aat-3, nola-3, C08H9.16, C56G7.4, haf-6, 21ur-6651, F25F2.1,
ndab-2, ins-39, F12F6.14, T20F7.1, K02D7.t1, srpr-1.1, lin-15B, 21ur-5743, T09F3.4, F56C3.9, gst-27, Y59E1B.t2, 21ur-12386, cdk-11.2, oga-1, Y57G11B.4, T10B9.11, Y43B11AR.7, phb-2, K02A4.8, F25B4.4, ZK484.10, nasp-2, cdk-9, snr-4,
F28H6.9, rtw-6, Y38E10A.30, tub-2, 21ur-8976, W06B11.7, eif-2Bbeta, T24B8.12, R11E3.1, F53B2.8, W03H9.2, C04A11.t1, 21ur-13723, 21ur-13029, nduv-3, nfx-1, his-67, C06B8.7, C11E4.t1, glit-1, jmjd-1.2, C05D2.16, F26H11.4, F49D11.13, clec-126,
hrg-3, pie-1, K01A12.9, K04A8.20, W01C9.6, mut-15, alg-5, F54C9.14, rps-13, ZC449.10, pph-4.1, citk-2, nxt-1, 21ur-11678, F32B4.t1, cpr-5, VF15C11L.2, rde-4, srh-89, sls-2.1, haf-3, 21ur-1645, ZK484.9, wht-3, K09D9.1,
his-37, scyl-1, K01A12.t4, wee-1.3, Y116A8C.9, nhr-35, C16C8.t1, Y37E3.21, T27A3.12, F46G11.t2, C11G10.3, Y87G2A.18, D2096.14, Y38F2AR.16, cnb-1, F54D5.22, rpl-18, R07E3.1, F55A11.11, ubc-25, rpl-23A.2, C03B1.16, C27C12.1, mom-1, ints-4,
21ur-6793, F29G9.10, 21ur-12807, cul-4, rab-18, rpt-6, mrpl-23, nfki-1, phb-1, ZK1321.4, F32A6.t1, hrpf-2, eor-2, Y39G10AR.24, F14F7.t1, K04A8.12, F55A11.1, Y46G5A.18, math-33, gphr-1, F49D11.t2, fbxa-63, 21ur-1984, CD4.19, 21ur-2072,
C15C6.t1, B0303.4, zip-4, W03G11.t1, lin-23, ZK265.10, C01C4.5, 21ur-3044, swp-1, dnj-28, T23F1.t2, F45E4.6, F49D11.12, F56F3.10, C51F7.4, Y57A10A.38, rsd-3, sms-2, F02C12.3, mgrn-1, cogc-3, F13G3.10, K04B12.8, Y41D4A.4, rps-3,
F07H5.5, mrpl-12, ZC506.1, F26E4.14, K06A4.t1, Y15E3A.13, Y75B8A.49, F59C6.15, nurf-1, tag-322, R160.11, copa-1, C16D9.11, polh-1, fars-1, 21ur-12798, hgo-1, Y39A1A.29, wdr-23, nra-2, M163.15, 21ur-8796, F02E9.5, col-72, T04A8.17,
fbxb-72, 21ur-9818, C37C3.2, K09C8.t1, acs-2, Y37E11C.3, pabp-2, T06D8.11, vha-1, 21ur-5867, srz-97, sls-2.6, 21ur-14492, rbg-1, T24H10.11, W08E12.7, F59C6.19, B0280.22, trap-1, ran-5, plp-1, nsph-1.2, F56D2.5, Y71H2AM.20, dnj-14,
rps-14, Y53F4B.48, dhrs-4, cel-1, rbm-5, mcrs-1, mask-1, puf-9, F10E9.7, H06A10.t1, B0393.12, ndk-1, dnj-9, pkhm-2, K11E4.t3, C37C3.9, tmem-39, ttr-45, D1046.11, F47B10.11, T10B10.14, C27H6.5, cdk-5, F10A3.17, eif-3.B,
klc-1, rad-54.L2, ttc-7, gst-43, erfa-3, C17G1.9, K01A12.t5, asna-2, klp-18, 21ur-14033, rec-8, sec-61.G, ZK994.t2, 21ur-12080, timm-23, K02A4.4, B0280.20, T10B10.t1, E04F6.6, T04D3.t1, T08B2.t1, F38E1.6, famh-136, manf-1, eef-1B.1,
ile-2, 21ur-10547, Y7A9D.t2, 21ur-15099, H09I01.2, 21ur-15210, nduf-11, AH9.7, Y23H5B.10, T27A8.8, Y40C7B.4, glel-1, sls-2.18, C41C4.15, C47D12.2, pals-6, 21ur-1139, 21ur-11631, drr-2, lin-7, tasp-1, sti-1, rnp-6, miz-1, C04G6.12,
F28F8.12, K06A4.13, hrg-2, lias-1, scpr-1, K05C4.2, F43H9.3, har-1, ctf-4, twk-5, umps-1, mafr-1, pcmd-1, F12D9.t2, F21F8.6, F02H6.72, D2021.5, F55C10.8, F54C9.3, ZK546.18, R186.8, wht-1, pqn-70, fbxa-33, ima-2,
rps-28, cct-1, dnj-19, vps-37, K08E7.12, F02H6.t1, C18A11.13, mrps-10, EGAP1.1, sly-1, frg-1, H41C03.3, C05C10.3, aco-2, C06B8.t3, F59C12.11, hsp-110, C09E8.1, wrt-3, rpl-12, copz-1, ugt-13, K09A11.t1, C53C7.t2, plrg-1,
pcn-1, spig-12, C37H5.16, soc-1, bag-1, plp-2, swsn-6, E03E2.t1, sls-2.9, 21ur-5629, pcrg-1, romo-1, arp-11, chst-1, ekl-4, spat-2, T27A3.9, fbxa-3, xbp-1, C15H11.12, mrps-21, msra-1, F09E5.3, Y54G2A.52, cox-6A,
pmp-4, F44A2.10, Y17D7C.3, tbc-11, M02F4.t1, B0350.73, wapl-1, hsr-9, ddp-1, C52E4.8, F17C11.15, srw-7, F59B1.6, 21ur-4225, Y73F8A.1165, ekl-1, praf-3, sax-2, R11.t3, zfp-3, F27C1.16, tsr-2, pqn-87, K04B12.2, mrck-1,
aps-1, F25H9.7, 21ur-12468, F43E12.t1, cgp-1, atg-9, tag-10, T03F7.8, H35N09.t1, wve-1, F13A7.12, rde-10, F32E10.10, tomm-20, D1046.t1, nhr-135, abhd-11.2, epg-7, linc-35, C11E4.8, T21B4.19, T28B4.14, R11.t1, sip-1, F29C4.9,
tre-1, cept-2, C37A2.8, F36A2.7, F22A3.13, dnsn-1, F47E1.13, K03B8.18, gsto-1, F02D10.14, H06I04.9, mir-5549, 21ur-10291, simr-1, F54D11.4, spig-16, F13A7.11, K03B8.t1, F44E7.9, pfd-1, tbc-14, C40H5.t1, gmps-1, pdi-3, R04E5.t3,
F31D4.2, H05C05.2, wrb-1, F55G7.1, F25E5.1, M7.15, C28G1.9, rsp-2, zak-1, sup-24, sluh-7, ife-2, C14B9.t2, 21ur-6544, F47G6.t1, cyn-1, unc-16, R02E12.9, cct-8, larp-1, pqn-51, rps-15, sop-3, vig-1, trr-1,
ego-2, sap-140, F44E7.13, usp-39, C08E8.12, algn-14, mrpl-32, K07C10.t1, 21ur-7860, bli-6, M106.6, Y57E12AL.1, K02C4.2, stc-1, F14B8.t1, F45B8.9, C14B9.13, ska-1, 21ur-13889, fib-1, F31F7.6, ZK678.t5, R02D3.8, ugtp-1, linc-33,
E03H4.9, F39B1.t1, spe-46, F38E11.9, npp-8, rpn-3, mig-22, C08F8.9, micu-3, T19B4.8, cyn-4, dot-1.1, sws-1, Y43F8B.2, F01D4.5, top-2, dpsm-1, ZC412.t1, T10C6.15, F54D5.18, vps-32.1, rpl-7A, F15B9.14, T25E4.t1
